Organism: Homo sapiens
Source: Enrichr library CCLE Proteomics 2020
Set type: proteins with high abundance in a cell line or tissue by mass spectrometry
Resource: https://portals.broadinstitute.org/ccle

Genes (752):
AAMP, ABHD17B, ABI3, ABRACL, ACBD7, ADA, ADARB1, ADD2, ADGRA3, ADSS2, AGAP2, AGO4, ALDH1A1, ALDH9A1, ALYREF, AMOT, ANKRD10, ANKRD11, ANP32A, APBB1IP, APEX1, APH1A, APOL3, AR, ARHGAP15,
ARHGAP45, ARHGDIB, ARHGEF7, ARL14EP, ARL6IP6, ARMC5, ARPP21, ARRB2, AS3MT, ASF1B, ATF2, ATF7, ATP5F1D, ATP5MC2, ATP6V1G2, ATXN10, ATXN7L3B, AURKB, AUTS2, BACH2, BAHCC1, BCAT1, BCL11B, BCL2L11, BEND5,
BIRC5, BLM, BLNK, BMP2K, BRAP, BRCA1, BTN3A1, BUB1, BUB1B, BYSL, C11orf96, C21orf91, C2orf68, C3orf38, C3orf52, C8orf33, C9orf40, CACHD1, CACNB2, CAMKK2, CAPRIN1, CARD8, CARM1, CASC3, CASP6,
CBFA2T3, CBFB, CBX2, CBX5, CCDC117, CCDC12, CCDC149, CCDC15, CCDC25, CCDC69, CCDC88A, CCNA2, CCNB2, CCND3, CCSER2, CCT8, CD22, CD38, CD58, CD79A, CD79B, CD96, CDAN1, CDC25C, CDC45,
CDC7, CDCA3, CDK1, CDK2, CDK3, CEBPG, CECR2, CELF2, CENPE, CENPF, CENPH, CENPL, CENPO, CEP112, CEP152, CEP170, CEP76, CEP83, CGGBP1, CHAF1A, CHAF1B, CHEK1, CHEK2, CHMP4A, CHRAC1,
CIAO3, CKAP2, CKAP5, CLEC2D, CLSPN, CMTM7, CNOT3, CNOT7, CNOT8, CNOT9, COLEC10, CORO7, CPNE2, CPSF6, CRACD, CREB1, CRTC3, CSPP1, CTCF, CUEDC2, CWC15, CYFIP2, DBF4, DCAF15, DCAF7,
DCK, DCLK3, DDX59, DENND1C, DEPDC1B, DEPDC5, DHFR, DHFR2, DIS3L, DLGAP5, DNAH6, DNTT, DOCK10, DOCK2, DOK3, DPF2, DPH5, DTL, DUS3L, DUSP6, DUT, DYNC1I1, DYNLL1, E2F1, E2F5,
E2F7, EBF1, EBF3, EBF4, ECE2, EDEM1, EIF4H, ELF1, ELF4, ELFN1, ELMO1, ELP4, ELP5, EMB, ENSA, ENY2, EP400P1, EPHA3, ESAM, EXO1, FABP5, FAIM, FAM107B, FAM168A, FAM193B,
FAM221A, FANCI, FBXO5, FER, FERMT3, FGD3, FGFR1OP2, FHAD1, FHL1, FLI1, FLT3, FNBP1, FOXP1, FOXP4, FPGS, GAB1, GABPA, GABPB1, GDI2, GEMIN2, GIGYF2, GIMAP4, GINS1, GINS3, GINS4,
GLDC, GLI3, GLUL, GMNN, GMPS, GPBP1, GPM6B, GPS2, GPSM1, GRAP, GRID2IP, GRK6, GRWD1, GTPBP1, GTSE1, H3-3A, HAT1, HBS1L, HCLS1, HDAC3, HDAC4, HDAC5, HDAC7, HDAC9, HDIP1,
HIP1R, HIRIP3, HLA-A, HLA-B, HLA-DQA1, HMCES, HMGB1, HMGB2, HMGN2, HMMR, HNRNPD, HPS4, HROB, HSF1, HVCN1, ID3, IDI1, IFITM2, IGHD, IGHM, IGLL1, IKZF1, IKZF2, IKZF3, IKZF5,
IL2RG, ILKAP, INCENP, ING4, INPP5F, INSR, IPO9, IQGAP2, IRAG2, IRF1, IRF2, IRF2BP2, IRF4, IRX2, IRX3, IST1, ITGA8, IVNS1ABP, JADE1, JAKMIP1, JARID2, JCAD, JCHAIN, JPT1, KANK1,
KAT8, KATNA1, KATNB1, KBTBD11, KIAA1143, KIAA1958, KIF11, KIF15, KIF22, KIF2C, KIFC1, KLF12, KLHL24, KNL1, KNSTRN, KYAT1, LAIR1, LAPTM5, LCP2, LDB1, LDLRAP1, LEF1, LIG1, LIN9, LMO4,
LRIG1, LRRN1, LSM3, LTV1, LUC7L2, MAD2L1, MAD2L1BP, MAD2L2, MAEA, MAGI1, MAML1, MAML3, MAP2K6, MAP2K7, MAP3K1, MAP3K5, MAP4K1, MAPK14, MAPK8, MAPKAPK2, MAPKAPK5, MAPRE2, MAT2A, MAT2B, MBD3,
MBP, MCM2, MCM3, MCM4, MCM5, MCM6, MCM7, MCMBP, MCPH1, MDM2, MDM4, MEAF6, MED18, MEF2C, METAP2, METTL26, MEX3C, MFAP1, MIS18A, MLLT11, MND1, MOB1B, MPHOSPH6, MRTFA, MRTFB,
MSH2, MSH6, MSL1, MSL2, MSL3, MT1X, MTCL1, MTHFD1L, MTSS2, MYB, MYBL2, MYO18A, MYPOP, NADK, NASP, NCAPD2, NCAPG, NCAPH, NCAPH2, NCKAP1L, NCOA2, NCOR1, NDC80, NDRG4, NEK2,
NFATC1, NFKB1, NFYA, NGLY1, NIN, NOAZFP, NPR2, NRF1, NRGN, NRIP1, NUCKS1, NUDT1, NUDT10, NUDT3, NUF2, NUFIP1, NUP210, ODC1, ODF2, OTUD1, PABIR1, PACC1, PAICS, PAK2, PAK3,
PALD1, PALS2, PAN2, PARG, PARP1, PARP16, PAX1, PAX2, PAX5, PBK, PBX1, PBX3, PCBP1, PCBP3, PCBP4, PCDH18, PCDH9, PCLAF, PCNA, PDCD2, PDE6D, PDGFRB, PELI3, PENK, PFAS,
PHF11, PIAS1, PIMREG, PITPNC1, PJA2, PLCZ1, PLEKHF1, PLEKHO1, PLIN2, PLS3, PNP, POLA1, POLA2, POLD1, POLD2, POLE3, POLR1D, POU2F1, PPM1D, PPP1R18, PPP2CA, PPP3CA, PPP3CB, PPP3CC, PPP4C,
PPP5C, PRDX1, PRIM1, PRIM2, PRKCQ, PRKX, PRMT2, PRMT5, PRMT7, PROSER1, PRPF39, PSD3, PSD4, PSMB8, PSMB9, PSMC3IP, PSME1, PSME2, PSME3IP1, PSRC1, PTEN, PTER, PTMA, PTPRCAP, PTPRD,
PTTG1, PXK, QRICH1, R3HDM1, RABEP1, RABEP2, RABEPK, RABGAP1L, RABIF, RAD21, RAD51, RAD51AP1, RAD54B, RALA, RAN, RAP1GAP2, RASAL1, RASGRP2, RB1, RBBP4, RBBP8, RBM12, RBM4, RBX1, RCC2,
RCSD1, RFC2, RFC3, RMI1, RMI2, RNASEH2A, RNASEH2B, RNASEH2C, RNF115, RNF138, RPA1, RPL22, RPL4, RPS10, RPS10P5, RPS18, RPS28, RPS3A, RPS5, RPS8, RTF1, RUFY3, RUNX1, RWDD3, SAAL1,
SAC3D1, SAP30BP, SARS1, SASH3, SASS6, SATB1, SDE2, SELL, SEMA4D, SENP7, SEPSECS, SEPTIN6, SERBP1, SETDB2, SETMAR, SFI1, SH3BP5L, SIRT1, SKA1, SKA3, SKP2, SLAIN1, SLC16A1, SLC35F5, SLC39A8,
SLC71A1, SMAD4, SMAD9, SMARCE1, SMC2, SMC4, SMG6, SMNDC1, SMYD2, SMYD3, SNRPA1, SNRPG, SNX1, SNX2, SNX5, SOCS2, SORD, SOX12, SOX4, SP1, SPAG7, SPC24, SPIN1, SPINDOC, SPN,
SRGAP2, SRR, SRRT, SSBP2, SSH2, SSNA1, STAT5A, STAT5B, STK26, STK38, STK39, STMN1, STMN2, STMN3, STMN4, STRBP, SUV39H2, SVBP, SYF2, SYNE3, SZRD1, TAB2, TAF6, TAGLN2, TAPT1,
TARBP1, TBC1D8, TBCE, TBL1XR1, TCF12, TCF3, TCF4, TCL1A, TCP1, TDP1, TENM4, TERF1, TERF2, TERF2IP, TEX11, TEX30, TFAP4, TFEB, THAP1, THOP1, TIFA, TIMELESS, TINF2, TIPIN, TK1,
TLE4, TLE5, TMEM131L, TNFAIP8, TNFRSF13C, TNNC2, TOP2A, TOP2B, TPD52, TPRKB, TPX2, TRAF2, TRAK1, TRAK2, TRAPPC12, TRIR, TROAP, TRPC4, TSC22D4, TSPAN14, TSPOAP1, TUBE1, TUBG1, UBAP2, UBASH3B,
UBE2I, UBE2T, UBR7, UGT3A2, UHRF1, UNC119B, UNK, UPF1, UPF2, UPF3B, URI1, USP34, USP48, UTP14C, VAT1L, VAV3, VGLL4, VPREB1, VPS28, VRK3, WAPL, WAS, WASF1, WASF2, WASHC2C,
WDR41, WDR77, WNK2, WNT16, WT1, XDH, XPOT, XRCC4, YBX1, YWHAQ, ZBED1, ZBTB14, ZBTB40, ZC3H8, ZFP1, ZFP90, ZHX2, ZMIZ1, ZNF143, ZNF184, ZNF207, ZNF22, ZNF281, ZNF286B, ZNF318,
ZNF367, ZNF383, ZNF385B, ZNF408, ZNF423, ZNF428, ZNF430, ZNF480, ZNF496, ZNF518A, ZNF568, ZNF574, ZNF608, ZNF623, ZNF629, ZNF639, ZNF658, ZNF667, ZNF669, ZNF696, ZNF704, ZNF76, ZNF8, ZNF93, ZSCAN29,
ZSCAN5A, ZWINT

Gene list: 697 HAEMATOPOIETIC AND LYMPHOID TISSUE TenPx30
